Organism: Rattus norvegicus
Source: Rat Genome Database disease ontology annotations
Evidence codes: ISS sequence or structural similarity

Genes annotated directly (1):
- Tnfsf15 (TNF superfamily member 15): ISS from MouseDO

Disease: inflammatory bowel disease 16
An inflammatory bowel disease that has material basis in variation in the chromosome region 9q32.
Identifier: DOID:0110896
Synonyms: IBD16
Parent terms: is a monogenic disease; is a inflammatory bowel disease
